polymeric cytoskeletal fiber
Xenopus tropicalis, Gene Ontology annotations

A component of the cytoskeleton consisting of a homo or heteropolymeric fiber constructed from an indeterminate number of protein subunits.

Identifier: GO:0099513
Parent terms: is a supramolecular fiber; part of cytoskeleton
Child terms with annotated genes: microtubule (159); intermediate filament (69); actin filament (44)
Aspect: cellular component
Evidence codes: IEA electronic annotation

Genes annotated directly (1):
- dst (dystonin): located in, IEA

Further genes annotated to more specific terms (270):
cdk2ap2, akna, LOC100495047, actg1, coro6, narf, kif20b, tpm4, tbcb, diaph3, aurkb, LOC100496364, diaph2, rmdn2, togaram2, krt62, plec, ina, tube1, selenos, pof1b, abraxas2, dnm1, atat1, ouro1,
dnm2, LOC100497157, tubb2b, clasp1, cenpe, slain1, kif3a, afap1, dynlrb2, tuba1al, krt8, kif3c, mapre3, mapre1, coro1c, tuba5, krt7, kif20a, krt78.9, map10, prph, krt80, spast, bfsp2, LOC100490836,
numa1, krt18, tubal3, tpm1, klc1, pdlim5, togaram1, tubd1, hcls1, krt12.2, ppl, krt12.4, tubb3, krt8.2, tppp3, kif2c, LOC105945215, kntc1, kif28, pdlim4, des, diaph1, camsap2, tuba1cl.3, krt56,
krt57, dynlrb1, tubal3.2, krt70, wdr1, sack1h, krt78.2, dbn1, tubb1, kif22, hes5.3, ska2, tuba1a, LOC101734770, evpl, tpm2, tubb, opa1, krt17, ldb3, krt9, reep3, krt50, kif3b, cfap96,
rtn2, kif13a, coro1a, dcdc2, LOC108648901, apc, krt78, tuba1cl.2, tuba1c, macf1, krt78.6, kif6, cul3, drc4, krt61, pdlim3, aif1l, sybu, tpx2, krt9.2, myo9a, cobl, krt53, eppk1, dnaaf8,
fsd1, twf2, clip2, rmdn1, krt34, kif2a, nefm, clip1, camsap3, aknad1, coro7, cspp1, efhc2, vim, snph, kif24, enkur, acta1, krt78.7, pierce2, LOC116407776, efhb, tuba1cl, gas2l1, cttn,
clip3, dcdc2b, sync, dnm3, map1s, tuba8, krt78.5, tuba1b, krt15, LOC116410971, map1b, tuba4a, krt12.5, mx1, coro2a, nckap5l, reep4, actc1, nusap1, cotl1, LOC100490937, cimip2b, krt78.4, cep162, XB5953084,
MGC76092, saxo2, mid1, krt24, dnhd1, LOC116411510, nefl, kif13b, lcp1, katnal2, pls1, des.2, krt59, map1a, ccdc66, coro2b, krt23, ift70a, ska3, wipf1, haus6, krt55, LOC116407755, krt6b, efhc1,
clmp, cimip2c, krt12.3, nme7, cfap20, LOC100497718, reep2, reep1, twf1, tchp, krt54, tubb4a, mns1, LOC108648793, krt78.8, nes, klc4, map9, tubz1, camsap1, krt15.2, nefh, pls3, clip4, kif23,
synm, krt20, tpm3, klhl22, spmip8, ccdc57, gramd2b, fmn1, apc2, map6, cfap210, gas2l2, kif11, cdk5rap2, eml4, knstrn, mid2, aurka, neff1, pdlim1, LOC100497128, ckap5, dnm1l, krt12, tubg1,
rmdn3, mapre2, slain2, krt78.3, nav3, tubb4b, enkd1, kif9, myo9b, LOC105946148, LOC116407951, haus2, tubb6, ttl, dbnl, tuba1l, gtse1, bfsp1, katnal1, specc1
